Compounds and their targets, Probes & Drugs
Organism: Homo sapiens
Each line gives the genes, then the name.

OXTR (biochemical pActivity 8.31; cellular pActivity 7.1) -> [Mpa1, D-Tyr(Et)2, D-Tic7, Aib9]OT
OXTR (biochemical pActivity 8.35); AVPR2 (biochemical pActivity 6.62) -> L-366,811
OXTR (biochemical pActivity 8.77) -> demoxytocin
OXTR (cellular pActivity 10.0); AVPR1A (cellular pActivity 9.8) -> PD241436
OXTR (cellular pActivity 10.1); AVPR1A (cellular pActivity 9.9) -> PD241318
OXTR (cellular pActivity 5.86) -> [Gly(But)7]OT
OXTR (cellular pActivity 6.1); AVPR2 (cellular pActivity 7.0) -> PD133319
OXTR (cellular pActivity 6.18); AVPR2 (cellular pActivity 7.77) -> CHEMBL2172288
OXTR (cellular pActivity 6.33); AVPR1A (cellular pActivity 6.49) -> PD229946
OXTR (cellular pActivity 6.74); AVPR1A (cellular pActivity 6.21); AVPR2 (cellular pActivity 8.55) -> CHEMBL2172289
OXTR (cellular pActivity 6.87); AVPR1A (cellular pActivity 6.61); AVPR1B (cellular pActivity 8.41) -> PD163525
OXTR (cellular pActivity 7.08); AVPR1A (cellular pActivity 7.47); AVPR2 (cellular pActivity 6.55) -> PD242551
OXTR (cellular pActivity 7.12) -> [Aib7]OT
OXTR (cellular pActivity 7.17) -> PD231218
OXTR (cellular pActivity 7.2); AVPR1A (cellular pActivity 7.9) -> PD243272
OXTR (cellular pActivity 7.39) -> PD242152
OXTR (cellular pActivity 7.72) -> PD242063
OXTR (cellular pActivity 7.77) -> L-368899
OXTR (cellular pActivity 7.77) -> PD242295
OXTR (cellular pActivity 7.98); AVPR1A (cellular pActivity 8.64); AVPR2 (cellular pActivity 7.11) -> PD243119
OXTR (cellular pActivity 8.15) -> [Pip7]OT
OXTR (cellular pActivity 8.22) -> PD230435
OXTR (cellular pActivity 8.34) -> L-368,899 hydrochloride
OXTR (cellular pActivity 8.71); AVPR1A (cellular pActivity 8.68) -> [Lys8(Alexa 546) ]PVA
OXTR (cellular pActivity 8.91); AVPR1A (cellular pActivity 9.9) -> PD241996
OXTR (cellular pActivity 8.98); AVPR1B (cellular pActivity 7.0); AVPR1A (cellular pActivity 10.05) -> [Lys8(Alexa 488) ]PVA
OXTR (cellular pActivity 9.05); AVPR1A (cellular pActivity 9.8) -> PD242183
OXTR (modulator, antagonist; biochemical pActivity 9.09; drug target); AVPR2 (biochemical pActivity 6.02) -> RETOSIBAN
P (inhibitor; drug target) -> CLEVUDINE
P2RX1 (antagonist; biochemical pActivity 8.0) -> MRS2159
P2RX1 (antagonist; biochemical pActivity 8.5) -> Ip5I
P2RX1 (biochemical pActivity 5.52; cellular pActivity 5.91) -> Ro 0437626
P2RX1 (cellular pActivity 5.89) -> SALFLUVERINE
P2RX1 (cellular pActivity 6.04) -> PD217342
P2RX1 (cellular pActivity 6.04) -> PD241281
P2RX1 (cellular pActivity 6.7) -> PD217477
P2RX1 (cellular pActivity 7.5); P2RX4 (cellular pActivity 7.37); P2RX7 (cellular pActivity 6.84) -> PD243286
P2RX2 (antagonist; biochemical pActivity 7.0) -> PSB-10211
P2RX2 (antagonist; biochemical pActivity 7.5) -> NF778
P2RX2 (antagonist; biochemical pActivity 7.5) -> NF770
